Organism: Homo sapiens
Source: GeneSigDB
Tissue: Colon
Study organism: Human
Platform: affy_HG-U95Av2
Source paper: PMID 19328798, SuppTable21

Genes (118):
AHNAK2, AMOTL2, ANXA3, AOC1, APLP2, ARB2A, ARL6IP1, ATXN2, B2M, BAMBI, BOP1, BRD3, BSG, BTF3, CALCOCO2, CAMTA2, CASP6, CCT3, CD47, CFB, CKS2, COL17A1, COPS5, COX4I1, COX6B1,
COX6C, CRKL, CYB5B, CYP2A13, DDX3X, DNAJA1, DNAJC9, DNPH1, EMG1, ENTPD6, ERP29, FBL, FOXO3, FRYL, FTH1, GSTP1, H2AC8, HERPUD1, HNRNPA2B1, HNRNPA3, HNRNPCL1, HNRNPM, HSP90AB1, HSP90B1, INSIG1,
JUND, KANK1, KLF7, LAGE3, LAMB3, LRRFIP1, LSR, MAOA, MDK, MGAT5, MGST3, MNT, MSH2, MYCBP2, NACA, NACA2, NDUFA1, NDUFS2, NFIL3, NME1, NME1-NME2, OGT, PARM1, PCK1, PDZK1IP1,
PLAAT3, POLD2, POLR2H, PPL, PRSS23, PSMD13, PSMD4, PTPRD, RABGGTB, RBP1, RP11-112J1.1, RPS12, RPS12P23, RPS4Y1, RPS5, RUNX1, SAT1, SELENBP1, SERPINA1, SLC25A10, SLC25A13, SLC25A17, SLC7A7, SMPD4, SSBP1,
STK3, STRN, SUB1, SULT1A4, TAF7, TARS1, TFF3, TMCC1, TMEM97, TMX4, TUBA4A, TUBB2A, TXN, UBE2E3, UQCRB, XRCC5, YIPF3, Y_RNA

Signature: Colon_Fritzmann09_123genes
Supplementary Table 2: Metastasis Gene Signature
